Organism: Homo sapiens
Source: Harmonizome dataset HPO Gene-Disease Associations
Set type: phenotype
Association: gene-phenotype associations by mapping disease genes to disease phenotypes
Measurement: association by data aggregation

Genes (37):
- ADCY5 (adenylate cyclase 5)
- ALDH5A1 (aldehyde dehydrogenase 5 family member A1)
- ATP1A3 (ATPase Na+/K+ transporting subunit alpha 3)
- CACNA1A (calcium voltage-gated channel subunit alpha1 A)
- CLN3 (CLN3 lysosomal/endosomal transmembrane protein, battenin)
- CPOX (coproporphyrinogen oxidase)
- DRD2 (dopamine receptor D2)
- FMR1 (fragile X messenger ribonucleoprotein 1)
- GNAS (GNAS complex locus)
- HMBS (hydroxymethylbilane synthase)
- IGF1R (insulin like growth factor 1 receptor)
- JPH3 (junctophilin 3)
- KPTN (kaptin, actin binding protein)
- MECP2 (methyl-CpG binding protein 2)
- NFIX (nuclear factor I X)
- NKX2-1 (NK2 homeobox 1)
- NR3C1 (nuclear receptor subfamily 3 group C member 1)
- PAH (phenylalanine hydroxylase)
- PAK3 (p21 (RAC1) activated kinase 3)
- PARK7 (Parkinsonism associated deglycase)
- PDE11A (phosphodiesterase 11A)
- PDGFB (platelet derived growth factor subunit B)
- PINK1 (PTEN induced kinase 1)
- PPP2R2B (protein phosphatase 2 regulatory subunit Bbeta)
- PQBP1 (polyglutamine binding protein 1)
- PRKAR1A (protein kinase cAMP-dependent type I regulatory subunit alpha)
- PRNP (prion protein (Kanno blood group))
- PRRT2 (proline rich transmembrane protein 2)
- RRM2B (ribonucleotide reductase regulatory TP53 inducible subunit M2B)
- SDHB (succinate dehydrogenase complex iron sulfur subunit B)
- SDHC (succinate dehydrogenase complex subunit C)
- SDHD (succinate dehydrogenase complex subunit D)
- SGCE (sarcoglycan epsilon)
- TMCO1 (transmembrane and coiled-coil domains 1)
- TTC19 (tetratricopeptide repeat domain 19)
- VPS13A (vacuolar protein sorting 13 homolog A)
- WFS1 (wolframin ER transmembrane glycoprotein)

Gene set: anxiety
Apprehension of danger and dread accompanied by restlessness, tension, tachycardia, and dyspnea unattached to a clearly identifiable stimulus. (Experimental Factor Ontology, EFO_0005230)
Link: http://compbio.charite.de/hpoweb/showterm?id=HP:0000739
